Organism: Aspergillus nidulans FGSC A4
Source: Gene Ontology annotations
Aspect: molecular function
Evidence codes: IBA biological aspect of ancestor

Genes annotated directly: contributes to, IBA (5):
ANIA_04867, ANIA_02176, ANIA_05873, ANIA_08120, ANIA_01005

GO term: microtubule minus-end binding
Binding to the minus end of a microtubule.
Identifier: GO:0051011
Parent terms: is a microtubule binding
